# Wiedemann-Steiner syndrome

Organism: Homo sapiens
Source: GenCC gene-disease validity submissions

Genes (1):
- KMT2A (lysine methyltransferase 2A): definitive (autosomal dominant, ClinGen) PMID:7477409 PMID:11536426; definitive (autosomal dominant, Illumina) PMID:19703992 PMID:22795537; strong (autosomal dominant, Labcorp Genetics (formerly Invitae)) PMID:7477409 PMID:22795537; supportive (autosomal dominant, Orphanet) PMID:22795537; 2 more

Identifier: MONDO:0011518
